Disease: Stomach Neoplasms
Species: Homo sapiens
Database: DisGeNET, curated associations
UMLS: C0038356
Class: Neoplastic Process

Associated genes (297):
- ERBB2: score 0.70; CGI, CTD; 3 papers
- APC: score 0.64; CGI, CTD; 0 papers
- FGFR2: score 0.62; CGI, CTD; 2 papers
- PIK3CA: score 0.62; CGI, CTD; 1 papers
- KLF6: score 0.61; CGI, CTD; 0 papers
- MUTYH: score 0.61; CGI, CTD; 0 papers
- CASP10: score 0.60; CGI, CTD; 0 papers
- CDH1: score 0.60; CGI, CTD; 6 papers
- IRF1: score 0.60; CGI, CTD; 0 papers
- MET: score 0.58; CGI, CTD; 2 papers
- ATM: score 0.52; CGI, CTD; 1 papers
- CDKN1A: score 0.52; CTD; 1 papers
- TP53: score 0.50; CTD; 2 papers
- KRAS: score 0.46; CTD; 2 papers
- CDKN2A: score 0.45; CTD; 1 papers
- ERBB3: score 0.42; CGI; 0 papers
- AXIN2: score 0.41; CGI; 0 papers
- DLC1: score 0.41; CTD; 1 papers
- RUNX3: score 0.40; CTD; 1 papers
- CDK4: score 0.40; CTD; 1 papers
- IL1B: score 0.40; CTD; 3 papers
- MTHFR: score 0.40; CTD; 2 papers
- PTGS2: score 0.40; CTD; 4 papers
- STAT3: score 0.40; CTD; 1 papers
- BAP1: score 0.40; CTD; 2 papers
- EGFR: score 0.39; CTD; 3 papers
- BIRC5: score 0.37; CTD; 1 papers
- IL1RN: score 0.37; CTD; 0 papers
- TYMS (thymidylate synthetase): score 0.37; CTD; 4 papers
- TNF: score 0.36; CTD; 2 papers
- POLR1H: score 0.36; CTD; 1 papers
- CCND1: score 0.35; CTD; 1 papers
- GKN1: score 0.35; CTD; 1 papers
- TYMP: score 0.34; CTD; 1 papers
- FHIT: score 0.34; CTD; 1 papers
- GAST: score 0.34; CTD; 1 papers
- MUC1: score 0.34; CTD; 1 papers
- IL6: score 0.33; CTD; 1 papers
- MMP7: score 0.33; CTD; 1 papers
- MAPK1: score 0.33; CTD; 1 papers
- PRNP: score 0.33; CTD; 1 papers
- RHOA: score 0.32; CTD; 3 papers
- BRAF: score 0.32; CGI; 0 papers
- CD44: score 0.32; CTD; 1 papers
- ACE: score 0.32; CTD; 1 papers
- DPYD: score 0.32; CTD; 3 papers
- HMOX1: score 0.32; CTD; 2 papers
- IGFBP3 (insulin like growth factor binding protein 3): score 0.32; CTD; 1 papers
- JUN: score 0.32; CTD; 1 papers
- MYC: score 0.32; CTD; 2 papers
- SERPINE1 (serpin family E member 1): score 0.32; CTD; 1 papers
- PPARG: score 0.32; CTD; 2 papers
- MAPK3: score 0.32; CTD; 1 papers
- TWIST1: score 0.32; CTD; 1 papers
- UMPS: score 0.32; CTD; 3 papers
- XRCC1: score 0.32; CTD; 1 papers
- PSCA (prostate stem cell antigen): score 0.32; CTD; 2 papers
- CHFR: score 0.32; CTD; 1 papers
- REG4 (regenerating family member 4): score 0.32; CTD; 1 papers
- HOTAIR: score 0.32; CTD; 1 papers
- AHR: score 0.31; CTD; 1 papers
- BIRC2: score 0.31; CTD; 1 papers
- CAV1: score 0.31; CTD; 1 papers
- CDH2: score 0.31; CTD; 1 papers
- CDKN1B: score 0.31; CTD; 1 papers
- CKB (creatine kinase B): score 0.31; CTD; 1 papers
- CLDN3: score 0.31; CTD; 1 papers
- DNMT1: score 0.31; CTD; 2 papers
- DNMT3B: score 0.31; CTD; 1 papers
- HBEGF: score 0.31; CTD; 1 papers
- ERCC2: score 0.31; CTD; 1 papers
- GSTP1: score 0.31; CTD; 2 papers
- HRAS: score 0.31; CTD; 2 papers
- KISS1: score 0.31; CTD; 1 papers
- LGALS3: score 0.31; CTD; 1 papers
- SMAD4: score 0.31; CTD; 1 papers
- MMP10: score 0.31; CTD; 1 papers
- NPM1: score 0.31; CTD; 1 papers
- PHB1: score 0.31; CTD; 2 papers
- PLAU: score 0.31; CTD; 1 papers
- KLK10: score 0.31; CTD; 1 papers
- PTPRG: score 0.31; CTD; 1 papers
- RPL15: score 0.31; CTD; 1 papers
- SOD2: score 0.31; CTD; 4 papers
- TIMP3: score 0.31; CTD; 1 papers
- MIA: score 0.31; CTD; 1 papers
- ARL6IP5: score 0.31; CTD; 1 papers
- PYCARD: score 0.31; CTD; 1 papers
- WWOX: score 0.31; CTD; 1 papers
- KRT20: score 0.31; CTD; 1 papers
- XAF1: score 0.31; CTD; 1 papers
- FAT4: score 0.31; CTD; 1 papers
- LRRC3B: score 0.31; CTD; 1 papers
- DCBLD2: score 0.31; CTD; 1 papers
- ACTC1: score 0.30; CTD; 1 papers
- PLIN2: score 0.30; CTD; 1 papers
- ADRB1: score 0.30; CTD; 1 papers
- ADRB2: score 0.30; CTD; 1 papers
- AFP: score 0.30; CTD; 1 papers
- AGTR2: score 0.30; CTD; 1 papers
- ALB: score 0.30; CTD; 1 papers
- ALDH1A3: score 0.30; CTD; 1 papers
- ALDOB (aldolase, fructose-bisphosphate B): score 0.30; CTD; 1 papers
- ALOX5: score 0.30; CTD; 1 papers
- ANXA5: score 0.30; CTD; 1 papers
- APEX1: score 0.30; CTD; 1 papers
- APOA1 (apolipoprotein A1): score 0.30; CTD; 2 papers
- AREG: score 0.30; CTD; 3 papers
- ALDH7A1: score 0.30; CTD; 1 papers
- ATR: score 0.30; CGI; 0 papers
- BCL2L1: score 0.30; CTD; 1 papers
- BDNF: score 0.30; CTD; 1 papers
- BID: score 0.30; CTD; 1 papers
- BLVRB: score 0.30; CTD; 1 papers
- BMP2: score 0.30; CTD; 1 papers
- BMP7: score 0.30; CTD; 1 papers
- BNIP3: score 0.30; CTD; 1 papers
- CA1: score 0.30; CTD; 2 papers
- CA2: score 0.30; CTD; 1 papers
- CASP8: score 0.30; CTD; 1 papers
- CDKN2D: score 0.30; CTD; 1 papers
- CTSC: score 0.30; CTD; 1 papers
- CLCN3 (Cl-/H+ antiporter 3): score 0.30; CTD; 1 papers
- CLN3: score 0.30; CTD; 1 papers
- CST1: score 0.30; CTD; 1 papers
- CTNNA2: score 0.30; CTD; 1 papers
- CTSL: score 0.30; CTD; 1 papers
- CYP2A6: score 0.30; CTD; 2 papers
- DDB1: score 0.30; CTD; 1 papers
- GADD45A: score 0.30; CTD; 1 papers
- DES: score 0.30; CTD; 1 papers
- DPAGT1: score 0.30; CTD; 1 papers
- ECHS1: score 0.30; CTD; 1 papers
- ECM1: score 0.30; CTD; 1 papers
- EEF1A1: score 0.30; CTD; 1 papers
- EEF1A2: score 0.30; CTD; 1 papers
- ENO1: score 0.30; CTD; 1 papers
- ERCC1: score 0.30; CTD; 1 papers
- F2R: score 0.30; CTD; 1 papers
- FBP1: score 0.30; CTD; 1 papers
- FGG: score 0.30; CTD; 1 papers
- FKBP2: score 0.30; CTD; 1 papers
- FYN: score 0.30; CTD; 1 papers
- GLI3: score 0.30; CTD; 1 papers
- HNRNPL: score 0.30; CTD; 1 papers
- HOXA2 (homeobox A2): score 0.30; CTD; 1 papers
- HSPA8: score 0.30; CTD; 1 papers
- HSPB1: score 0.30; CTD; 1 papers
- HSPD1: score 0.30; CTD; 2 papers
- HTR1A: score 0.30; CTD; 1 papers
- ICAM2: score 0.30; CTD; 1 papers
- ID4: score 0.30; CTD; 1 papers
- IDH3B: score 0.30; CTD; 1 papers
- IGFBP7: score 0.30; CTD; 1 papers
- IL6R: score 0.30; CTD; 1 papers
- CXCL8: score 0.30; CTD; 2 papers
- TNFRSF9: score 0.30; CTD; 1 papers
- ING1: score 0.30; CTD; 1 papers
- ITGA5: score 0.30; CTD; 1 papers
- KRT8: score 0.30; CTD; 1 papers
- FADS1 (fatty acid desaturase 1): score 0.30; CTD; 1 papers
- M6PR: score 0.30; CTD; 1 papers
- MARK1 (microtubule affinity regulating kinase 1): score 0.30; CTD; 1 papers
- MLF1: score 0.30; CTD; 1 papers
- KMT2A: score 0.30; CTD; 1 papers
- MSX1: score 0.30; CTD; 1 papers
- MT2A: score 0.30; CTD; 1 papers
- MUC6: score 0.30; CTD; 1 papers
- MX1: score 0.30; CTD; 1 papers
- NDUFA2: score 0.30; CTD; 1 papers
- NDUFS1: score 0.30; CTD; 1 papers
- NDUFV1: score 0.30; CTD; 1 papers
- NOS3: score 0.30; CTD; 1 papers
- NOTCH2: score 0.30; CTD; 1 papers
- NT5E: score 0.30; CTD; 1 papers
- PA2G4: score 0.30; CTD; 1 papers
- SERPINB2: score 0.30; CTD; 1 papers
- PAX6: score 0.30; CTD; 1 papers
- PDHA1: score 0.30; CTD; 1 papers
- PGAM1: score 0.30; CTD; 1 papers
- SERPINA1: score 0.30; CTD; 1 papers
- PLAGL1 (PLAG1 like zinc finger 1): score 0.30; CTD; 1 papers
- POLE: score 0.30; CGI; 0 papers
- PPIA (peptidylprolyl isomerase A): score 0.30; CTD; 1 papers
- PPIC: score 0.30; CTD; 1 papers
- PPP2R1A: score 0.30; CTD; 1 papers
- PTPA: score 0.30; CTD; 1 papers
- PREP: score 0.30; CTD; 1 papers
- PRKAA1 (protein kinase AMP-activated catalytic subunit alpha 1): score 0.30; CTD; 1 papers
- PRKAB1: score 0.30; CTD; 1 papers
- PRKCB: score 0.30; CTD; 1 papers
- MAPK8: score 0.30; CTD; 1 papers
- PTPRF: score 0.30; CTD; 1 papers
- RAD23A: score 0.30; CTD; 1 papers
- RARB: score 0.30; CTD; 1 papers
- RARRES1: score 0.30; CTD; 1 papers
- RBP1: score 0.30; CTD; 2 papers
- RBP4: score 0.30; CTD; 1 papers
- RGS2: score 0.30; CTD; 1 papers
- RORA (RAR related orphan receptor A): score 0.30; CTD; 1 papers
- RPL13: score 0.30; CTD; 1 papers
- RPL18 (ribosomal protein L18): score 0.30; CTD; 1 papers
- RPS6: score 0.30; CTD; 1 papers
- RPS15: score 0.30; CTD; 1 papers
- RPS19: score 0.30; CTD; 1 papers
- RPS21: score 0.30; CTD; 1 papers
- RPS26: score 0.30; CTD; 1 papers
- RXRB: score 0.30; CTD; 1 papers
- SLC1A2: score 0.30; CTD; 1 papers
- SNAI1: score 0.30; CTD; 1 papers
- SNRPB: score 0.30; CTD; 1 papers
- SPRR2A: score 0.30; CTD; 1 papers
- SREBF2: score 0.30; CTD; 1 papers
- TBX3: score 0.30; CTD; 1 papers
- TFAP2C: score 0.30; CTD; 1 papers
- TGFA: score 0.30; CTD; 1 papers
- THBD: score 0.30; CTD; 1 papers
- TPM3: score 0.30; CTD; 1 papers
- XRCC3: score 0.30; CTD; 1 papers
- ZNF177: score 0.30; CTD; 1 papers
- TAF15: score 0.30; CTD; 1 papers
- SYMPK (symplekin scaffold protein): score 0.30; CTD; 1 papers
- ARID1A: score 0.30; CTD; 3 papers
- ITGA8: score 0.30; CTD; 1 papers
- CST7: score 0.30; CTD; 1 papers
- PLPP1: score 0.30; CTD; 1 papers
- AKR1C3: score 0.30; CTD; 1 papers
- IRS2: score 0.30; CTD; 1 papers
- TNFSF9: score 0.30; CTD; 1 papers
- SUCLG1: score 0.30; CTD; 1 papers
- FCGBP: score 0.30; CTD; 1 papers
- SELENBP1: score 0.30; CTD; 2 papers
- SLC16A3: score 0.30; CTD; 1 papers
- RRP9: score 0.30; CTD; 1 papers
- AURKB: score 0.30; CTD; 1 papers
- IL32: score 0.30; CTD; 1 papers
- WDR46: score 0.30; CTD; 1 papers
- TMEM63A: score 0.30; CTD; 1 papers
- MTSS1: score 0.30; CTD; 1 papers
- SCRN1: score 0.30; CTD; 1 papers
- TRAP1: score 0.30; CTD; 1 papers
- EBI3: score 0.30; CTD; 1 papers
- MSLN: score 0.30; CTD; 1 papers
- CNPY2: score 0.30; CTD; 1 papers
- FST: score 0.30; CTD; 1 papers
- NOP56: score 0.30; CTD; 1 papers
- CCT7: score 0.30; CTD; 1 papers
- WIF1 (Wnt inhibitory factor 1): score 0.30; CTD; 1 papers
- CHEK2: score 0.30; CTD; 1 papers
- FAM168A: score 0.30; CTD; 1 papers
- BOP1: score 0.30; CTD; 1 papers
- PRDX5 (peroxiredoxin 5): score 0.30; CTD; 1 papers
- SERBP1: score 0.30; CTD; 1 papers
- ZBTB20: score 0.30; CTD; 1 papers
- GREM1 (gremlin 1, DAN family BMP antagonist): score 0.30; CTD; 1 papers
- ACAD8: score 0.30; CTD; 1 papers
- SNX5: score 0.30; CTD; 1 papers
- FILIP1 (filamin A interacting protein 1): score 0.30; CTD; 1 papers
- PRPF19: score 0.30; CTD; 1 papers
- MRPS18B: score 0.30; CTD; 1 papers
- MRPL13: score 0.30; CTD; 1 papers
- ABT1: score 0.30; CTD; 1 papers
- CPSF1: score 0.30; CTD; 1 papers
- COPS7A: score 0.30; CTD; 1 papers
- UBXN1: score 0.30; CTD; 1 papers
- ZNF593: score 0.30; CTD; 1 papers
- PLCE1: score 0.30; CTD; 1 papers
- GMPR2: score 0.30; CTD; 1 papers
- UBR5 (ubiquitin protein ligase E3 component n-recognin 5): score 0.30; CGI; 0 papers
- HIKESHI: score 0.30; CTD; 1 papers
- NBAS: score 0.30; CTD; 1 papers
- POLR3K: score 0.30; CTD; 1 papers
- PTOV1: score 0.30; CTD; 1 papers
- RNF43: score 0.30; CTD; 1 papers
- NAXD (NAD(P)HX dehydratase): score 0.30; CTD; 1 papers
- EXOSC5: score 0.30; CTD; 1 papers
- RANBP10: score 0.30; CTD; 1 papers
- KMT2C (lysine methyltransferase 2C): score 0.30; CTD; 1 papers
- HRH4: score 0.30; CTD; 1 papers
- MRPS11: score 0.30; CTD; 1 papers
- FSD1: score 0.30; CTD; 1 papers
- EPHX3: score 0.30; CTD; 1 papers
- PUS1: score 0.30; CTD; 1 papers
- ULBP2 (UL16 binding protein 2): score 0.30; CTD; 1 papers
- URM1: score 0.30; CTD; 1 papers
- ARFGAP2: score 0.30; CTD; 1 papers
- ZNF559: score 0.30; CTD; 1 papers
- KISS1R: score 0.30; CTD; 1 papers
- SPZ1: score 0.30; CTD; 1 papers
- TUBA1C: score 0.30; CTD; 1 papers
- MIR22HG: score 0.30; CTD; 1 papers
- ZNF160: score 0.30; CTD; 1 papers
- MBD3L2: score 0.30; CTD; 1 papers
- ATP6V0D2: score 0.30; CTD; 1 papers
- PRR5-ARHGAP8: score 0.30; CTD; 1 papers
- ZNF667-AS1: score 0.30; CTD; 1 papers
- CCAT1: score 0.30; CTD; 1 papers
